Organism: Homo sapiens
Source: CellMarker 2.0
Tissue: Testis
Condition: normal

Marker genes (12):
- C1QA (complement C1q A chain): experiment (PMID 34471128)
- C1QB (complement C1q B chain): experiment (PMID 34471128)
- C1QC (complement C1q C chain): experiment (PMID 34471128)
- CD14 (CD14 molecule): experiment (PMID 31928944, 32622411, 34471128)
- CD163 (CD163 molecule): experiment (PMID 31978344, 34471128)
- CD68 (CD68 molecule): experiment (PMID 31978344)
- CD74 (CD74 molecule): experiment (PMID 32504559, 34471128)
- CSF1R (colony stimulating factor 1 receptor): experiment (PMID 32504559)
- HLA-DRA (major histocompatibility complex, class II, DR alpha): experiment (PMID 34471128)
- HLA-DRB1 (major histocompatibility complex, class II, DR beta 1): experiment (PMID 34471128)
- LYZ (lysozyme): experiment (PMID 32504559)
- TYROBP (transmembrane immune signaling adaptor TYROBP): experiment (PMID 32504559)

Cell type: Macrophage, Testis
Cell Ontology: CL:0000235
Papers: The Dynamic Transcriptional Cell Atlas of Testis Development during Human Puberty. Cell stem cell 2020 (PMID 31928944) | Widespread transcriptional scanning in the testis modulates gene evolution rates. Cell 2020 (PMID 31978344) | Single-Cell RNA Sequencing of Human, Macaque, and Mouse Testes Uncovers Conserved and Divergent Features of Mammalian Spermatogenesis. Developmental cell 2020 (PMID 32504559) | Coronavirus disease-20 and fertility: viral host entry protein expression in male and female reproductive tissues. Fertility and sterility 2020 (PMID 32622411) | Aging, inflammation and DNA damage in the somatic testicular niche with idiopathic germ cell aplasia. Nature communications 2021 (PMID 34471128)
